Organism: Homo sapiens
Source: Harmonizome dataset DISEASES Text-mining Gene-Disease Association Evidence Scores 2025
Set type: disease
Association: gene-disease associations from automated text-mining of biomedical literature
Measurement: association by text-mining

Genes (11):
MMP11, MMP10, BRPF1, H1-3, BMP8A, TTBK2, TARDBP, BMP8B, IGLON5, H1-2, SNCA

Gene set: Ophthalmomyiasis
A myiasis that involves parasitic infestation of Oestrus ovis larvae in the eye causing severe irritation, edema, and pain. (Human Disease Ontology, DOID_0050268)
